Organism: Homo sapiens
Source: Harmonizome dataset NURSA Protein Complexes
Set type: protein complex
Association: protein-protein complex associations by identification of protein in complex recovered using IP-MS
Measurement: protein complex by immuno-precipitation followed by mass spectrometry

Genes (61):
- ZBED1 (zinc finger BED-type containing 1)
- GPSM1 (G protein signaling modulator 1)
- TUBA3E (tubulin alpha 3e)
- PCNP (PEST proteolytic signal containing nuclear protein)
- TUBB6 (tubulin beta 6 class V)
- HSPA2 (heat shock protein family A (Hsp70) member 2)
- HNRNPA1 (heterogeneous nuclear ribonucleoprotein A1)
- ALYREF (Aly/REF export factor)
- EIF2S1 (eukaryotic translation initiation factor 2 subunit alpha)
- PCBP1 (poly(rC) binding protein 1)
- PHB1 (prohibitin 1)
- EEF1A2 (eukaryotic translation elongation factor 1 alpha 2)
- TUBB4B (tubulin beta 4B class IVb)
- HSPA6 (heat shock protein family A (Hsp70) member 6)
- JUP (junction plakoglobin)
- ACTG2 (actin gamma 2, smooth muscle)
- HSPA8 (heat shock protein family A (Hsp70) member 8)
- LRRC8B (leucine rich repeat containing 8 VRAC subunit B)
- ALMS1 (ALMS1 centrosome and basal body associated protein)
- RPL31 (ribosomal protein L31)
- WDR44 (WD repeat domain 44)
- MED8 (mediator complex subunit 8)
- DLST (dihydrolipoamide S-succinyltransferase)
- HELZ (helicase with zinc finger)
- RPS13 (ribosomal protein S13)
- RPS16 (ribosomal protein S16)
- RAB33B (RAB33B, member RAS oncogene family)
- KNSTRN (kinetochore localized astrin (SPAG5) binding protein)
- RPL22 (ribosomal protein L22)
- RPS8 (ribosomal protein S8)
- FSTL5 (follistatin like 5)
- PDHX (pyruvate dehydrogenase complex component X)
- KLHL38 (kelch like family member 38)
- HSPB1 (heat shock protein family B (small) member 1)
- DSP (desmoplakin)
- RPLP2 (ribosomal protein lateral stalk subunit P2)
- PSMB5 (proteasome 20S subunit beta 5)
- HSPA5 (heat shock protein family A (Hsp70) member 5)
- RPL7A (ribosomal protein L7a)
- NPM1 (nucleophosmin 1)
- TARDBP (TAR DNA binding protein)
- LMNA (lamin A/C)
- RPS3 (ribosomal protein S3)
- PGAM5 (PGAM family member 5, mitochondrial serine/threonine protein phosphatase)
- ALDOA (aldolase, fructose-bisphosphate A)
- DLAT (dihydrolipoamide S-acetyltransferase)
- TUBA1C (tubulin alpha 1c)
- RPL8 (ribosomal protein L8)
- ENO1 (enolase 1)
- HSPA1B (heat shock protein family A (Hsp70) member 1B)
- UBA52 (ubiquitin A-52 residue ribosomal protein fusion product 1)
- HRNR (hornerin)
- YWHAZ (tyrosine 3-monooxygenase/tryptophan 5-monooxygenase activation protein zeta)
- TUBB (tubulin beta class I)
- HSPA1L (heat shock protein family A (Hsp70) member 1 like)
- EIF4A2 (eukaryotic translation initiation factor 4A2)
- TUBB2A (tubulin beta 2A class IIa)
- H2BC10 (H2B clustered histone 10)
- POLDIP3 (DNA polymerase delta interacting protein 3)
- RFC2 (replication factor C subunit 2)
- UBQLN4 (ubiquilin 4)

Gene list: BL5783 (WDR44)
